GO term: acetaldehyde metabolic process
Species: Mus musculus
Database: Gene Ontology annotations
Description: The chemical reactions and pathways involving acetaldehyde, a colorless, flammable liquid intermediate in the metabolism of alcohol.
Identifier: GO:0006117
Synonyms: acetaldehyde metabolism; ethanal metabolic process; ethanal metabolism
Parent terms: is a aldehyde metabolic process
Aspect: biological process
Evidence codes: ISO sequence orthology

Genes annotated directly (1):
- Aldh2 (aldehyde dehydrogenase 2, mitochondrial): involved in, ISO
